# Hypercalcemia

Organism: Homo sapiens
Source: Harmonizome dataset DisGeNET Gene-Disease Associations
Set type: disease
Association: gene-disease associations curated from genetic association studies
Measurement: genetic association by data aggregation from genome-wide association and other genetic association studies

Genes (154):
CA2, BEST1, AQP2, CYP27B1, SEPTIN4, SLC12A3, DLST, TMEM127, CYP2R1, TUBB6, SDHB, IL1B, IL4, GDNF, BTNL2, DKK1, FGFR3, KIF1B, PTH1R, NR4A3, SCNN1G, HLA-DRB3, GCM2, SLPI, BRAF,
CLDN4, ALPL, SDHC, CDC73, PDGFRB, SDHD, LIF, HLA-DRB1, LTA, CDKN1A, POMC, GHRH, PDLIM3, GNA11, BAZ1B, ATRNL1, ERG, AP2S1, TP53, CALCA, RET, PTH2R, PIK3C2A, FGFR4, ALPP,
TRIO, CCL4, SLC25A11, PTRH1, CCL27, CASR, AFG3L2, CCL3, CLIP2, SMUG1, ARR3, TRPV6, EDN1, VIP, GTF2IRD1, TRPV4, PRKAR1A, NOD2, BGLAP, GJA1, PPY, GSTK1, TYRP1, MEN1, NAT10,
EGFR, VIM, RFC2, TRIM13, PTH, FH, CDKN2B, CHGA, TCF3, IL1A, OXA1L, MDH2, IFNG, ASRGL1, ELN, TRPC3, CXADR, RBM45, DERL2, TBL2, VHL, NR1I3, TRPV5, TNFRSF11B, CD47,
MIA, ESR1, SLCO6A1, HLA-DPB1, VDR, MAX, OSCP1, KL, THBS1, WNT5A, SERPINH1, SDHA, CCND1, ACE, GTF2I, SLC12A1, CCNDBP1, LGMN, CD19, ALB, COL10A1, CSF2, FKBP6, MAU2, IDS,
IL6, TNFSF11, CLDN14, S100A12, STC1, NOTCH3, SDHAF2, SLC34A1, DMD, TBPL1, CDKN2C, CFTR, SPINK1, PTHLH, CALCR, GCG, HLF, CYP24A1, CYP2B6, CDKN1B, MPO, SPG7, IL2, MIP, TNF,
FGF23, CDKN1C, LIMK1, GAST

Link: https://www.disgenet.org/browser/0/1/0/C0475732
